Transcription factor: OSR2 (odd-skipped related transciption factor 2)
Species: Homo sapiens
Database: ChEA3 tissue library, retina
Content: genes co-expressed with the factor in samples of this tissue

Co-expressed genes (300):
PERP, VIT, CAPNS2, TSPAN1, IL20RB, IFI16, RASSF5, AC013461.1, GJB5, SYT8, IL1RN, TRIM29, EMP1, SMIM10, ALDH3A1, SLPI, PPP1R12A, CASP7, GBP2, LYPD3, SVIL, DSG1, KERA, KRT13, FOXC1,
FAM3D, MSMB, RBBP8NL, MUC1, VAMP8, DCN, KRT3, GJB6, AQP3, CLCA4, CXCL17, KRT12, TACSTD2, CRISPLD2, MYOC, GPHB5, ANGPTL7, OPTC, ADH7, DSTN, TNS4, CALML3, PITX2, CLCA2, CEACAM6,
MYH11, IRAG1, EVPL, CEACAM5, PLAAT2, UPK3BL1, EDNRA, GJB2, IGHV1-58, MMP10, DMRTA2, PLA2G2A, SERPINB5, SCARA5, UPK1B, SYNPO2, AQP5, ELF3, CLDN8, RASL11A, KRT4, ST14, ANP32BP2, SLC34A2, AOC2,
APOBEC3A, LGALS3, XDH, MUC21, CCL21, NNMT, ANGPTL5, ETNPPL, IFITM1, CHI3L2, SCEL, AOC3, AQP7P5, MYLK, B3GNT3, HCAR2, COL17A1, SLC43A1, APOD, PTK6, VGLL1, KRT15, KLF5, DUOXA1, SDC1,
TRAV28, CEMIP, RAB27B, KRT5, SCNN1A, TMEM100, IGHV4-55, FABP5, EHF, KRT24, PROM2, HSD11B1, SRPX, HRH1, GRP, RP11-435F13.2, PID1, CFB, CLMP, CBR1, RHOV, ATP2A2, ADGRF4, ITGB6, DSC3,
TUBAL3, GPHA2, HCG22, GJA3, TWIST2, CRYBA1, PLVAP, GPR87, S100A11, S100A4, SVEP1, UNC93A, PLA2G4A, FMO2, BTBD16, CAST, FOXE3, MSLN, TP63, SCGB2A1, C1orf116, GALNT3, SAMD9, KIAA0040, ZCCHC24,
BFSP1, CRYBB2, TMEM273, CHRM3, SERPING1, CRYBA2, RP11-643N23.1, RPL22P5, TRAV16, GLT8D2, LSP1, S100A14, ESRP1, MPZL2, PRX, CSRP1, SOD3, CCL23, SRPX2, LGALS7, BCL3, DUOX2, HSPA2, MIP, ACTA2,
HRCT1, TNS1, EMILIN2, AP1M2, LIMA1, CRYGS, CRYBA4, SLC6A14, LAD1, APBB1IP, LRRN4CL, ELF1, ITGBL1, VSIG2, FGFBP1, CLDN7, CSTA, MARCO, HSD17B6, CRYBB3, FA2H, HCAR3, CAVIN1, OLFML2A, ZNF750,
MLANA, OTOP2, ALOX15B, ANXA8, ATP6V1C2, TMPRSS4, SLAMF6P1, LMO7, CBLC, GLTP, ELANE, CD9, ZBED2, RPL6P5, RGS2, GJA8, CTB-55P19.1, SLC26A2, PLD1, LMX1B, WNT5A, ISLR, LYVE1, TMPRSS11D, EPS8L1,
ATP1B3, LACC1, GPR15LG, BFSP2, KCNN4, LCTL, CHI3L1, STARD5, F5, VN1R28P, CRYBB1, MAP3K6, ESYT2, AKR1B10, CREB3L2, S100A2, RGS5, FKBP5, CHP1, CYP1B1, AC004006.2, IGFBP6, PDE1A, WNK4, PPP1R1B,
S100A10, VCAM1, KB-1410C5.4, NPNT, COL21A1, PKP3, CYFIP1, DES, RAB28P3, GBP3, RAET1L, ERICH5, CIMAP1B, AGR2, CXCL14, ITPR1, FGFBP2, TNFSF10, PTGES3P1, MMP3, CMKLR1, RP11-380D15.2, ADH1C, RASD2, ECM1,
DSP, CFD, CALML5, DSG3, AEBP1, FABP5P7, BICDL2, PIGR, POGLUT3, OSTF1, NAA50, FP325317.1, COL4A6, SWAP70, STOM, GLIS1, MYOCD, SLC4A11, DEFB105A, ATP2A1, FAM20A, AC090094.1, KCTD10, SCUBE1, FOXA1
